# Dyschondroplasias

Organism: Homo sapiens
Source: DisGeNET, all sources
Class: Congenital Abnormality

Score 0.3 or more (19):
VEGFA BCL2 COL2A1 COL9A1 COL11A1 FLNA FLT1 GLB1 HSPG2 IDH1 IDH2 KDR PTH1R TRAPPC2 CHST3 ADAMTSL2 DLL3 SOST TRPV4

Score below 0.1, mostly text-mined (5):
- HIF1A (hypoxia inducible factor 1 subunit alpha)
- CTNNB1 (catenin beta 1)
- ITGB3 (integrin subunit beta 3)
- PTH (parathyroid hormone)
- ANGPTL4 (angiopoietin like 4)

UMLS: C0013366
